# combined oxidative phosphorylation deficiency 50

Organism: Homo sapiens
Source: GenCC gene-disease validity submissions

Genes (1):
- MRPS25 (mitochondrial ribosomal protein S25): limited (unknown, Labcorp Genetics (formerly Invitae)) PMID:31039582

Identifier: MONDO:0033570
